GO term: wybutosine biosynthetic process
Species: Bos taurus
Database: Gene Ontology annotations
Description: The chemical reactions and pathways resulting in the formation of wybutosine, 3H-imidazo[1,2-alpha]purine-7-butanoic acid, 4,9-dihydro- alpha-[(methoxycarbonyl)amino]- 4,6-dimethyl-9-oxo- 3-beta-D-ribofuranosyl methyl ester, a modified nucleoside found in some tRNA molecules.
Identifier: GO:0031591
Synonyms: yW biosynthesis; yW biosynthetic process
Parent terms: is a tRNA modification; is a glycosyl compound biosynthetic process
Aspect: biological process
Evidence codes: IBA biological aspect of ancestor; IEA electronic annotation

Genes annotated directly (4):
- TYW1 (tRNA-yW synthesizing protein 1 homolog (S. cerevisiae)): involved in, IBA
- TYW2 (tRNA wybutosine-synthesizing protein 2): involved in, IBA
- TYW3 (tRNA-yW synthesizing protein 3 homolog): involved in, IBA
- TYW5 (tRNA-yW synthesizing protein 5): involved in, IBA; IEA
